Organism: Homo sapiens
Source: Probes & Drugs

Targets (8):
- ALDH1A1 (aldehyde dehydrogenase 1 family member A1): biochemical pActivity 4.45
- HPGD (15-hydroxyprostaglandin dehydrogenase): biochemical pActivity 4.45
- KDM4E (lysine demethylase 4E): biochemical pActivity 4.55
- LMNA (lamin A/C): biochemical pActivity 4.65
- MAPK1 (mitogen-activated protein kinase 1): biochemical pActivity 4.5
- MAPT (microtubule associated protein tau): biochemical pActivity 4.4
- RORC (RAR related orphan receptor C): biochemical pActivity 5.0
- SKA: biochemical pActivity 5.4

Compound: PD228551
